Organism: Synechococcus elongatus PCC 7942
Source: iModulonDB, dataset elprecise300
Method: independent component analysis of an RNA expression compendium
Expression variance explained: 0.47%

Member genes:
- Synpcc7942_0808
- Synpcc7942_1461
- Synpcc7942_1462
- Synpcc7942_1463
- Synpcc7942_1540
- Synpcc7942_1541
- Synpcc7942_1542
- Synpcc7942_1607
- Synpcc7942_2070
- Synpcc7942_2175

iModulon: IdiB iModulon
Category: uncharacterized
